Organism: Homo sapiens
Source: DSigDB
Evidence: approved drug, ChEMBL activity

Targets (1):
- CYP2D6 (cytochrome P450 family 2 subfamily D member 6 (gene/pseudogene)): AC50 7943.28 nM; Potency 7943.3 nM

Compound: naphazoline
